stratum pyramidale of caudal CA1
Homo sapiens, Harmonizome dataset Allen Brain Atlas Prenatal Human Brain Tissue Gene Expression Profiles

Set type: tissue
Association: gene-tissue associations by differential expression of gene across tissues
Measurement: gene expression by microarray

High expression (963):
BNC1, SEC61B, TSLIG3A, ACTR3, PPP2R2A, CFLAR, KCNAB1, FAABTP, ASNS, NECTIN3, DUSP5, TRPC7, PRKCA, NR3C2, SNRK, ARPC2, XPNPEP1, HPCA, SRD5A3, PACC1, NIT2, PCCB, VSTM4, ANO10, PLPPR1,
TIPE3, LDHA, DOK6, ZDHHC23, GABRG2, NRP1, KIFAP3, LATS2, PRKCG, NRIP3, YWHAZ, IDH1, PKP2, ST18, NIPA1, TP53BP1, IGSF8, MXRA5, PAPSS1, FAM131A, NELL1, SEZ6L, HOXC4, DNAH3, CAMK1D,
IGF2R, RAB29, KIAA0319, TMEM74, KCNIP2, VPS16, NPTXR, JAKMIP1, DDX21, AADAT, KCNT2, SLIT3, TSPOAP1, PSME4, KLHL2, EPB41L3, CADPS2, VXN, TUBA1A, SORT1, HOMER1, RASAL1, AK5, NR4A3, EI24,
AMACR, KRTAP5-6, SPHKAP, ERC1, GSS, PREP, CTSL3P, HSPA8, ZNF215, TRIM14, AP1G1, ANAPC7, ARF3, MCU, C2CD2L, HECTD1, DCLK1, MAOA, CRACDL, ECPAS, TDRD9, ABHD12, SLC24A3, NT5DC3, PTPRN,
LDHC, PTK2B, PLA2G4C, GCNT1, CASR, FOSL2, HCN1, SEMA4D, PPAT, PNPLA6, WSCD2, CDK17, PTP4A2, GRB2, CLCN4, CCDC32, IRS2, CYP2E1, EXOG, DNM1L, CSNK1G1, L3MBTL1, POMT1, UBE2K, BHLHE22,
CCZ1, SH3GL3, ADAMTSL3, RCBTB2, SH3RF3, COL24A1, NTS, TAS2R60, ARSF, UBE3C, GRIK5, CYFIP2, ARHGEF3, CXADR, PTPRG, ENC1, SLC6A15, FAM209A, MAPK8IP2, TMCC2, PSMB5, CCZ1B, SESTD1, RTN4, FCHSD2,
CHRNB4, KIT, IQCJ, MAP1B, TUBA1C, LNX2, GPR139, ACVR1, GDF1, PCDH8, CHRM5, CAV2, ACVR1C, IDS, RBP4, YWHAB, GBA1, DCAF6, B4GALNT1, PSMD1, CDH9, DDX3Y, CHSY3, TMEM215, DYRK2,
SPATA13, RWDD2A, CPNE8, PDS5A, PLXNA1, NRSN2, DUSP3, CXADRP3, MAGEH1, VILL, DYNC1H1, ABCA7, DYNLL1, OPCML, SH3BGR, PJA2, LOC100133211, STXBP5L, TPD52, ST20-AS1, C1QTNF3, SEC14L1, CLOCK, FAR2, YARS2,
SMIM14, OGFOD1, BCL11B, HARS1, EGR4, BTN1A1, S100A10, CAMK2A, SUSD1, NRBP1, CLSTN2, MORC3, NTRK3, CCP110, STIM2, SSTR5, CD96, RYR3, NCOA1, MAOB, GABRB3, ARRDC1, PVT1, AVIL, SLC25A4,
POPDC3, HPS1, SH3RF1, PAQR9, HCG4, DHCR7, CRACD, ACLY, MORC1, ANKDD1A, SH3GLB1, C1QTNF2, FAT4, CHODL, PKM, COPS5, SSX3, FKBP1A, TBC1D7, MGAT4C, APBA2, ME2, KCTD6, CLTC, ADAMTS3,
ARPC1A, ZNF106, ARF4, SNAP25, ZFYVE9, SLC39A3, FAM149A, MAP2K1, VPS35, VPS13A, UAP1, SLC7A4, LINGO1, CCDC169, HOXB13, KLK7, TPM3, NDST4, DDX25, ATMIN, SCAI, ATP1A4, KRTAP21-2, KIF5A, DOCK4,
PCMT1, GABRA5, PHYHIP, ATP2A2, TMEM63B, EPHA6, DELEC1, SIGLEC15, RNF148, PTPRA, AZIN2, ADAMTS8, LOC100132319, RAB6C, TUBA3D, CDS2, DISC1, DRAP1, PGBD5, GUCA1A, MRPL3, NDUFA9, SHBG, IDH3G, DENND10,
PDXP, SLC27A4, PCDHB10, ATP2C1, TPM3P9, NREP, HCN4, AFG3L2, PPARG, CACNA1G, ZNF354C, ST6GALNAC5, SLITRK4, MOV10L1, NOLC1, SLC17A5, DDX43, GRK3, C14orf132, KCNG2, MMP17, FARSB, GALNT18, RIMKLB, TRIM67,
PHTF2, COPG1, LORICRIN, ZBTB16, HSPA4, PNMA1, CTNNA2, PRLR, DNAJC13, YKT6, INHBC, KLHL42, SYT4, USP5, CCN3, ANKS1B, ADGRB2, KIF2A, ABHD2, PPP4R4, SNCA, CRISP2, CAP1, HYKK, GSKIP,
CLIP1, GRM5, HSD11B1, CPNE4, TMOD2, LINC00839, ICAM5, ARHGEF9, MAGED1, USP9X, WDR26, LRRN3, KCTD16, DCC, CYB5R2, ZNF517, PICALM, SYNJ1, ACSL4, NPTN, DLST, COL25A1, LRCH4, SSTR2, NBEAL2,
CFAP95, ADAM7, FCSK, TNKS, HOMER2, LOC440434, GPR160, LANCL2, UBLCP1, GPR155, RBBP5, ADISSP, RRAGA, KPNA3, SLC66A1, TANGO6, EID3, TFE3, SAMHD1, ADAMTS2, NLGN1, PRRT1, AP2B1, SNHG28, TARS1,
BDNF, FAM209B, NANS, SLC35C1, KRTAP5-3, RPS6KA6, NISCH, RAB10, FAM78B, ADM5, NECAB1, MAL2, CAPN1, SGPP1, ATXN7L3B, PTPN9, ZNF497, LINC00473, C1GALT1, OR2L2, PCDH1, CXCL6, CNKSR2, MAP7D2, PRORP,
ZBTB20, MSH4, ERG28, USP34, ABCG4, ACOX3, ULBP2, RHO, EARS2, ACSL1, RHBDD1, KCNH3, SERTM1, AHNAK2, RRAS2, KCNJ6, EEF1A1P24, MAP7, TSPAN7, UBQLN1, DGKG, CALN1, ACTRT1, ANKRD42, ZAR1L,
RASGRF1, FFAR1, CHRNA5, LMO1, MORF4L2, NIPSNAP3A, HERC2, LGALS8-AS1, TIMM17A, IDH3A, PIP4K2B, PPP2R3A, CSMD1, TRO, ABHD6, NADSYN1, DHCR24, SMAP2, MSTO1, AMN1, SLC30A9, RDH11, APLF, LINC00334, TADA2B,
MRPS10, PTPA, LOC100288929, PRKDC, GTF2H5, EEF1A1P9, AMPD2, HSP90AB1, MECR, GGPS1, RTN4IP1, CCT4, LRP12, ANKRD30BP2, CHMP7, USP14, NIN, ZNF804A, CDC37L1, LYPD6B, HSP90AA1, CACNB1, CRK, SLITRK2, HIVEP2,
RNF112, ELMO2, PRB1, NXNL2, WSB2, ARHGDIG, HS1BP3, PPM1M, TMEM185B, OSTM1, HMGCR, COQ2, SRP54, TBC1D8B, TMEM9B, GDA, LINC02877, DNPEP, PSME3, COQ6, NBN, ENTPD2, CCN2, AVL9, STARD4,
ASPG, SPATA2, CDK5, OSGIN2, TUBAP2, RGS7, SLFN12L, NUDCD3, PTPDC1, SPAG4, LUZP1, TTC13, SHISA2, JAK2, HTR4, PSMC2, MARCHF1, LOC440084, CHMP1A, ETF1, LOC100130746, ATP1A1, PTGER4, HMGCS1, DYNC1I1,
THUMPD3, PCOLCE2, MTCH2, PHF14, SLIT2, ELOVL3, TRPC4, RNF145, OR56A5, CYP4B1, SLC35B3, VSIG8, DLEU7, INAFM1, ATP6V0E2-AS1, MYADML2, SERHL2, ANKRD30BL, SLC41A2, HS3ST2, FAM53A, ANAPC13, HUNK, SNX11, DYNC1I2,
LRRTM1, FTH1P14, PAOX, RBM46, RAPGEFL1, KRAS, FADS3, HEATR4, NME7, CASK, VPS13D, TTC5, MYADM, GOLGA7B, SMTNL2, PRR7, ERI3, SLC17A7, PAK2, SNAP91, ZMYND11, CLDN20, LOC284825, SACM1L, SMPD3,
ZMYM2, TMC7, FBXO22, SCP2, SULT4A1, KIF3A, SLC22A16, ALG2, PLPP4, YWHAQ, FBXL21P, IL12RB2, CPOX, IDO2, CD55, ZBTB24, ARHGEF25, GALC, CASD1, FBXL19-AS1, CDC40, METRNL, CCL28, CHST8, PADI2,
NFS1, WWP2, PPP1R14C, FER, PLP1, FAAH, HIBADH, MFSD12, CCR6, MAST3, RNF212, TBC1D25, DYNC1LI1, TMCO6, GRIA3, ZNF749, PDHB, PIK3CD, AKTIP, GBA1LP, STX4, CDIP1, OR10H2, APBB1, METTL8,
AOC4P, SLC2A3P1, GBGT1, TNIK, OTUB2, BRPF1, ITFG1, TMEM268, QTGAL, GREM2, PPEF1, TCTA, TRNT1, NAGK, ZNF365, SCFD2, UBA1, TAF1, DHX58, SPRN, PROK2, ELAVL3, PWWP2A, KLHL5, EHBP1L1,
L2HGDH, SLC7A6, LAIR2, COG5, PCDH20, CHRNB2, SOST, FRY, TMEFF1, PRKAR1A, PPP2R5D, FAM174B, SLC5A8, KCND1, EPCAM, SVOP, CCND3, C8orf88, GUCY2F, GNPAT, GNA14, HYCC1, COA7, PTPRE, PLPP2,
EDIL3, SLC52A2, STX17, GIT2, SETD3, EFL1, LOC729722, CUL4A, CALB1, SNX19, STXBP1, RAPGEF2, RGS14, KAT14, TRIM37, HIPK3, ADAM11, CCDC122, LINC00239, RBM11, D2HGDH, GDI1, ECD, USP53, CALM3,
AKIRIN2, SSUH2, RARRES1, CLIC5, TYW1, NUDT9, SOCS5, SPRR2G, TMEM62, BTNL9, NFE2L3P2, USP25, ADAP1, DENR, TAS2R45, FBXO45, CHUK, GRIN2B, TTC9, PELI3, FILIP1, LOC728613, CEP15, CMAS, MICAL2,
SLC22A4, ROBO1, GPR83, MYO16, PNO1, SERINC3, LOC653513, YWHAH, TBCD, KPTN, UBE2Z, CAMSAP2, KDM4C, CNIH2, CAPN14, LRAT, PSMD6, DIP2A, CHRM1, ERICH3, NEUROD1, MBOAT2, TSPAN19, CORO2A, ADGRG5,
NIPSNAP3B, TMEM35A, HLA-DMB, FCRLB, MLF2, CD164L2, TM7SF3, TAF1L, GARS1, PTGR1, TATDN3, MPZL1, CSE1L, DNAJC7, DOCK9, FGD1, SLC9B2, POLR3G, SLITRK5, OCA2, DMXL2, CUL2, RBAKDN, SLC68A1, METAP1,
H4C3, NCKAP5, IKBKE, NSUN2, LINC00921, TACC2, ARL17B, TRPC1, DUSP23, TMEM59L, SREBF2, ARMC2, SEMA3E, RAB11A, KCNS3, MFSD6, OR1F1, DRD5, LRRC20, ACAD8, NPY5R, FAIM2, OSBP2, FGF13, CTNNB1,
LANCL1, ALPK1, SLFN13, TRIQK, ARL15, LAGE3, HSD17B7P2, TRIM62, CS, OR10R2, MRPL24, ZDHHC16, FZD1, SPTBN4, SLC36A4, RNF157, KCNK6, BTBD1, TAX1BP1, TMEM150C, PSMA1, PPP6R2, IGFBP3, GNAI3, ANKMY2,
FNDC3B, SNX25, DUOX2, PDYN, SIDT1, JAZF1, BBS7, TACR2, NARS1, STK32C, ENTPD3, SMAD9, PRMT3, ANAPC2, STRAP, BZW1, UTP18, RPP38-DT, GSPT1, LOC284412, HOXA6, FAM177A1, GPD1L, CAPN7, ATP6V1G2,
MAPT, ABCC10, KPNA1, SLC7A14, DDX5, C11orf40, API5, ZSWIM6, SIRAL1, RBBP8NL, TBC1D19, NSMF, ATG2A, KIAA1549L, ACOT4, TBPL1, SIL1, ZNF608, ANKRD45, TRIM48, DNAJC6, KBTBD6, PCDHA3, HK3, VPS26B,
ELMOD1, HSD17B4, SERAC1, ATP8A2, TTC27, GKN1, GPR162, ZNF233, MIER3, TAAR5, USP9Y, XPO6, ST8SIA3, ETFA, RAB36, NEXMIF, GTF3C4, MOCS2, VPS8, NCOA7, BCL9L, ARMC10, ZNF765, LCT, SIN3B,
SPATS2, CCDC43, B3GALNT1, LINC00472, ADD1, DNAJC12, ALKAL2, SCN2A, SOFU1, LRRC40, PEDS1, ERCC6, NRDC, LRRC75A, RUNX1T1, TOMM70, HIGD1A, PDHX, PDE1A, GTF2H3, DBNL, EPHA4, CHN1, ALKAL1, PRKCB,
GRINA, LPAL2, CLMN, ENTPD7, AGPS, MLLT11, FBXO4, CHRD, SLC43A1, RRP36, RIC8B, SLC25A40, FKBP1B

Low expression (624):
GARRE1, LSM6, TMEM216, RPL11, YBEY, LOC440311, HMGB3P1, EEIG1, FLJ43681, GPX1P1, SELENOK, DEPTOR, DNAI2, LRRC1, HMGB3P6, SHROOM3, ACY1, LOC493754, HMGB3P27, EIF2D, HMGB3P24, TMEM132D, MYH7B, CFAP47, HMGB3,
PDE9A, LSM7, PEAK1, PTGIS, RNF130, GPX1, ROBO2, CGRRF1, P3H4, HLA-F-AS1, LIF, GCLC, NET1, LDLRAD3, BARD1, FHDC1, CLLU1-AS1, AP1S2, CFAP299, C17orf75, RPS26P11, ABCA1, MYH6, MYC, EEF1D,
MIR9-3HG, IRAK4, EFCAB11, MYH4, NOP53, RPLP1, PPP2R5A, TPH2, FHAD1, ZNF395, CUX1, CMTR2, TIMM9, RPL23A, SESN3, TBL1X, ARNT, UNK, LHFPL6, GSTM2P1, RPL13, CTH, DOK5, RPL21, TMEM44,
TRIM63, ERLIN1, LOC439933, ID4, RPL8, CCDC127, LOC648771, MACROH2A2, CHAF1B, RPS24, PRDM16, DAPP1, SMG5, DUT, ADCY7, DHRS7, RPL13AP5, ITGB8, HMGB3P30, RPL36, MMP13, PCDH11Y, NIPAL3, DZIP1, CRNDE,
FTL, RPL21P44, CIMIP5, IL5RA, RFPL4A, TSEN15, FJX1, GPR137C, LOC728637, NPEPL1, DENND6A, ASS1, BCL2L12, BICC1, RPL14, CLEC7A, CD84, UGT2B28, SFRP1, RPL13AP6, CA5B, MRPL53, TIMCC, RNF114, TMEM187,
AFP, CHD7, CREB5, SEPTIN9, AP3B1, PON1, UNC93B5, DLGAP1-AS2, EIF3J-DT, CD59, ALPK3, CARD18, PIGC, GSTK1, CHST14, DOK1, EXPH5, PHB2, DCBLD2, LINC02914, TMEM213, TRIB2, DTX2, SIX4, IL17RC,
GAGE12J, GLCCI1, POU3F2, UBA52, RPS6, CWC15, H3C4, LOC730101, CTNNA1, PRICKLE1, STOM, CREB3L4, ARL6IP4, FOXP2, NEK9, ZDHHC2, SCLT1, RPS27A, PFDN5, BAG1, MXD3, DTYMK, RPL29, BRCA2, TMEM190,
SOX6, PTPMT1, BCL2L14, CDH23, POU3F4, H2AC20, EME2, MEIS1, DEFB114, URI1, MTMR9LP, ZNF217, GLTPD2, DHRS4-AS1, RND3, RBMXL3, TSPAN6, ERBB2, VMA21, CD1E, NT5C, FZD3, GLCE, TAS2R9, LHX9,
SORBS3, IRX5, AASS, AMT, SSX5, PRR11, ERBIN, ST7-AS1, ANKS6, GABRD, RTL5, SYCP3, H2BC12, ALDH1B1, PSG11, IL18, JADE1, LOC388849, SELENOV, RPL18AP3, MMP14, BST2, SERPINA4, TIFAB, SNHG12,
CMTM2, RPS26, SLC10A4, GNG5, PDE3A, GPSM2, GATAD1, TMEM184B, ACVR2B, SNTB2, PTGR3, RPL29P2, ECI1, RPL34, DHRS4, DGCR2, HIGD1C, MS4A8, UPK3A, TBC1D16, KRT13, PHF10, RPS17, FABP7, TOMM20P4,
H2BC8, SRPX2, KIAA0319L, BCL2L11, FAM9B, UHRF1, FAM120AOS, GZMK, CFAP44, HSBP1, CREBRF, RPL17P50, SLC47A2, CLEC18A, FKBP6, PMAIP1, SLC25A3, CNIH1, ITLN2, PAGE5, ZNF469, SPATA31H1, DEXI, MYH11, LOC100287852,
CCDC88C, METTL25B, LPAR3, TCF7L2, SNRPD2P1, CCDC150, RPL23AP7, CRKL, RPS23, DSEL, SPEN-AS1, TES, SLC16A12, EFCAB14, SLC17A6, CBLN1, TGM3, LOC388692, PMFBP1, ACKR4, ARHGEF10, CBLN2, TRIM49B, ELF2, SKA2,
APOH, KANSL1-AS1, CIBAR2, APOBEC3G, OCSTAMP, BATF, STRIP2, CAPG, LRRN1, EIF3G, RPL10A, RHBDL3, CD226, SIGLEC11, GREB1L, TMPO, DOCK8-AS1, H2AC6, CIMAP1B, DGKK, NUP43, ATXN1, H1-2, TIPARP, AMY1B,
RPS19, TAGAP, LOC730183, RNF135, C20orf96, CABS1, HSPB8, LINC02249, TRPV1, BCL7C, SNRPG, EGFL8, GH1, GRAMD2A, WNT8B, RPL32, OTOS, SGO1, INCA1, H3C13, RPL37A, RPS14, SYCE1L, NSMCE2, FKBP5,
RBM43, WIPI1, RPL18, ATP6V1G1, TET2, MDFI, RACGAP1, S100A13, ARL6IP6, CNN3, FAS, DDX11L5, SACK1D, MAPKAPK3, RPS27L, ANXA2P1, RPL26, C3orf36, RMI2, GLDC, SKOR1, PREX1, C1orf162, FLNC, OGFOD3,
MINDY1, C3orf85, SNRPEP4, NMU, COX17, RPL35A, C1orf141, IL5, ASGR1, NEIL3, CMAHP, MOG, SAPCD2, CCDC140, CEACAM20, ZNF816, REEP3, C2orf68, H3C2, TMEM65, ATP1A1-AS1, GSTT1, GATM, HMGA2, TBL1Y,
RPF1, LOC283701, LILRB3, FMO2, CYP20A1, MTCL1, LOC100132147, MYH13, PLEKHA1, NUTM1, RPL3P2, RPL35, PYCARD, PKIG, CBX7, PDGFD, ELOVL1, POLD3, CKS2, BLM, IGDCC4, MAU2, HMSD, NUB1, SFRP2,
RPL23AP53, ADAMTS9, BUB1B, TGDS, USP54, HSD17B14, NUMA1, RPL13A, RD3, FANCE, PAGE2B, MILR1, GABRR1, JMJD1C-AS1, PRSS33, MMP1, ZNF768, ITGB4, LOC401242, INSYN2B, H2BC17, SULF1, MPST, SRD5A2, CCDC196,
KIAA1958, PSME2, FIGLA, ELOB, ACSM6, SMAGP, POTEJ, STAG3, KRT83, APOA5, ROMO1, RPS3A, LRRC71, CCNA2, SH3TC1, RPS10, TSPEAR, IQSEC3P3, FLJ32790, LMO7DN, TRAM2-AS1, TDRG1, SFTA1P, LRRC75B, DEPDC1B,
RPS15, OAS1, EPB41L2, EMILIN2, AMOTL1, GDF2, TMEM98, FBXO8, CARMIL1, GAL3ST2, UQCRHP2, KRT5, IL18RAP, FNBP1, CKAP4, H2BC13, CIMIP2C, PMCH, CIAO2A, ERVW-1, LOC442113, RINL, HEY2, RPL32P3, PTPRZ1,
PDZK1IP1, TRAPPC3L, SULT1C2, REPIN1, OR12D3, CTNNAL1, PDZK1, C1orf87, SLC27A6, PRDM16-DT, VAMP3, SEMA3B, BMP6, IKZF2, NOXA1, FKRP, FMOD, LALBA, PLEKHO2, H3C8, PHOX2B, SYT8, TRIP10, NME4, SPINK6,
POU5F1, CHCT1, LRRC8C, CD151, PAX6, H2BC14, EGFLAM, H2BC7, TRPC5OS, CICP26, H2AC7, SLC2A5, WAS, SYT2, HMGB1, RCAN3, CENPF, H3C3, SGCE, PTK7, LOC729088, RAB37, COL9A2, RANBP10, FMN1,
LRRC74B, POFUT2, TMEM14C, RBIS, RNASE6, TSHZ1, SNHG29, FBXO17, FOXO4, GP5, ZCCHC9, TTC32, WASH3P, SLAMF9, TYW3, TAPT1, CD99P1, CDT1, GBP1, SCGB1D1, DCP1B, TUFT1, DNMT3A, AQP5, MGP,
IL17RB, RNF181, IRX6, CEBPD, NDUFB10, MFAP2, TNFSF13B, PDCL3, PILRB, LAMC2, NIPAL4, RPL27A, SUPT4H1, CTCFL, RBPMS, C19orf48P, CST6, PAQR6, KLF12, ZCCHC3, DEK, EIF3K, SCP2D1, EPCIP, MPPED2,
SMOC2, RPS10P7, ATP12A, AVPR1A, HIF1A, GLUL, XAB2, CXCL12, CLEC1B, PRY2, NWD1, RPL13AP3, PPP1R17, RPS20, MED12L, INTS14, C1QB, APOO, NHLRC3, IRAK1, RASGRP1, RSPH14, ANXA2P3, ITPRID1
